microRNA set: GO0002237 response to molecule of bacterial origin
Species: Mus musculus
Database: miEAA, miRWalk GO mature

microRNAs (3):
- mmu-miR-136-5p
- mmu-miR-466l-3p
- mmu-miR-122-5p
